# OMEPRAZOLE

Organism: Homo sapiens
Source: Harmonizome dataset DGIdb Drug Targets 2026
Set type: drug
Association: protein-drug associations by data aggregation and curation
Measurement: association by data aggregation

A racemate comprising equimolar amounts of (R)- and (S)-omeprazole. (Chemical Entities of Biological Interest Ontology, CHEBI_7772)

Genes (32):
HDC, VIP, ATP4A, SLC22A6, HEXB, CYP3A4, SLC22A8, TAC1, CLCN2, ATP4B, GSTP1, AHR, HSPB1, CSF2, CXCL8, G6PD, TNF, ABCB1, VDR, CBX1, PLK1, CYP2C9, CYP2C19, HPGD, CYP1A2,
KDM4E, CYP2D6, BAZ2B, KDM4A, MAPT, NFE2L2, EHMT2

Link: https://dgidb.org/results?searchType=drug&searchTerms=OMEPRAZOLE
